M2 macrophage, Undefined, Undefined
Mus musculus, CellMarker 2.0

Cell Ontology: CL:0000890
Papers: Single-cell sequencing reveals antitumor characteristics of intratumoral immune cell in old mice. Journal for immunotherapy of cancer 2021 (PMID 34642245)
Tissue: Undefined
Condition: Undefined

Marker genes (2):
- Arg1 (arginase, liver): experiment (PMID 34642245)
- Mrc1 (mannose receptor, C type 1): experiment (PMID 34642245)
